Organism: Homo sapiens
Source: Enrichr library Virus-Host PPI P-HIPSTer 2020
Set type: human proteins that interact, or are predicted to interact, with a virus or viral protein
Resource: http://phipster.org/

Genes (11):
- AP2A1 (adaptor related protein complex 2 subunit alpha 1)
- ARHGEF4 (Rho guanine nucleotide exchange factor 4)
- ATM (ATM serine/threonine kinase)
- BAG3 (BAG cochaperone 3)
- CD8A (CD8 subunit alpha)
- GRB2 (growth factor receptor bound protein 2)
- SRC (SRC proto-oncogene, non-receptor tyrosine kinase)
- STAT1 (signal transducer and activator of transcription 1)
- STAT3 (signal transducer and activator of transcription 3)
- UBC (ubiquitin C)
- UBD (ubiquitin like modifier D)

Set: Human papillomavirus type 59 ORF putative E6
